Organism: Mus musculus
Source: Enrichr library MGI Mammalian Phenotype 2017
Set type: genes associated with a phenotype

Genes (14):
Atf4, Bnc2, Ctsk, Dlx5, Lmx1b, Mks1, Atr, Mmp14, Pmm2, Rps6ka3, Runx2, Sik3, Thra, Thrb

Set: MP:0000084 abnormal fontanelle morphology
